SEC11C (Homo sapiens): relations recorded in curated interaction databases

SEC11C interacts with ADAM30 (IntAct/BioGRID) [PMID 28514442, 33961781]; ADGRG5 (IntAct/BioGRID) [PMID 28514442, 33961781]; ALPL (IntAct/BioGRID) [PMID 28514442, 33961781]; APOM (IntAct/BioGRID) [PMID 28514442, 33961781]; BTN2A2 (IntAct/BioGRID) [PMID 32296183]; C2 (IntAct/BioGRID) [PMID 32296183]; CADM3 (IntAct/BioGRID) [PMID 32296183]; CCDC47 (BioGRID) [PMID 35271311]; CFTR (IntAct) [PMID 36012204]; CHRNA4 (BioGRID) [PMID 33961781]; CHRNB2 (BioGRID) [PMID 33961781]; CHRND (IntAct/BioGRID) [PMID 28514442, 33961781]; CHRNE (BioGRID) [PMID 33961781]; CNPY3 (BioGRID) [PMID 36966971]; CYB5R3 (BioGRID) [PMID 31536960]; DNASE1L1 (BioGRID) [PMID 33961781]; FBXL14 (IntAct/BioGRID) [PMID 28514442, 33961781]; FUNDC2 (IntAct/BioGRID) [PMID 28514442, 33961781]; GABRA3 (IntAct/BioGRID) [PMID 28514442, 33961781]; GGT7 (IntAct/BioGRID) [PMID 28514442, 33961781]; GHDC (IntAct/BioGRID) [PMID 28514442, 33961781]; GLP1R (BioGRID) [PMID 26272612]; HARS2 (BioGRID) [PMID 33961781]; HMOX1 (IntAct/BioGRID) [PMID 32296183]; HNF4A (BIND) [PMID 14988562].
SEC11C interacts with HTR3C (IntAct/BioGRID) [PMID 26186194, 28514442, 33961781]; LMAN1L (BioGRID) [PMID 33961781]; MFF (IntAct/BioGRID) [PMID 32296183]; MYC (IntAct) [PMID 21150319]; NCLN (BioGRID) [PMID 35271311]; PCSK9 (BioGRID) [PMID 33961781]; PLPP6 (IntAct/BioGRID) [PMID 32296183]; PRSS23 (IntAct/BioGRID) [PMID 32296183]; RTP2 (IntAct/BioGRID) [PMID 32296183]; SCD (IntAct/BioGRID) [PMID 32296183]; SELENOM (IntAct/BioGRID) [PMID 32296183]; SERP1 (IntAct/BioGRID) [PMID 32296183]; SPCS1 (IntAct/BioGRID) [PMID 28514442, 33961781]; SPCS2 (IntAct/BioGRID) [PMID 26186194, 28514442, 33961781]; SPCS3 (IntAct/BioGRID) [PMID 28514442, 33961781]; STX12 (IntAct/BioGRID) [PMID 32296183]; TCTN2 (IntAct/BioGRID) [PMID 26638075]; TMEM128 (IntAct/BioGRID) [PMID 32296183]; TMEM243 (IntAct/BioGRID) [PMID 32296183]; TMEM254 (IntAct/BioGRID) [PMID 32296183]; TMEM30A (IntAct/BioGRID) [PMID 26186194, 28514442, 33961781]; TMEM42 (IntAct/BioGRID) [PMID 32296183]; TOMM22 (IntAct/BioGRID) [PMID 28514442, 33961781]; TREX1 (IntAct/BioGRID) [PMID 32296183]; TSNARE1 (IntAct/BioGRID) [PMID 32296183].
SEC11C interacts with TTYH1 (BioGRID) [PMID 33961781]; UBE2J1 (IntAct/BioGRID) [PMID 32296183]; VAMP1 (IntAct/BioGRID) [PMID 32296183]; VAMP4 (IntAct/BioGRID) [PMID 32296183]; VAMP5 (IntAct) [PMID 32296183]; VAPA (IntAct/BioGRID) [PMID 32296183]; WNT6 (BioGRID) [PMID 33961781].
SEC11C is in a complex with SPCS1 (IntAct) [PMID 14681455, 34388369]; SPCS2 (IntAct) [PMID 14681455, 34388369]; SPCS3 (IntAct) [PMID 14681455, 34388369].